collagen type II trimer
Rattus norvegicus, Gene Ontology annotations

A collagen homotrimer of alpha1(II) chains; type II collagen triple helices associate to form fibrils.

Identifier: GO:0005585
Parent terms: is a fibrillar collagen trimer
Aspect: cellular component
Evidence codes: IBA biological aspect of ancestor; ISO sequence orthology

Genes annotated directly (1):
- Col2a1 (collagen type II alpha 1 chain): part of, IBA; ISO
